hereditary neuroblastoma
Homo sapiens, DisGeNET, all sources

UMLS: C3899155
Class: Neoplastic Process

Score 0.3 or more (1):
- ALK (ALK receptor tyrosine kinase)

Score below 0.1, mostly text-mined (8):
PHOX2B, MGST1, MYCN, PIK3CA, PIK3CB, PIK3CD, PIK3CG, RET
